Set: ubiquinone metabolic process (GO:0006743)
Species: Saccharomyces cerevisiae
Database: YeastEnrichr library GO Biological Process 2018
Set type: genes annotated to a Gene Ontology biological process

Genes (12):
COQ6 COQ2 COQ8 COQ4 COQ10 ARH1 COQ5 COQ3 CAT5 YAH1 COQ9 COQ1
